# spliceosomal complex disassembly

Organism: Macaca mulatta
Source: Gene Ontology annotations
Aspect: biological process
Evidence codes: IBA biological aspect of ancestor; IEA electronic annotation; ISS sequence or structural similarity

Disassembly of a spliceosomal complex with the ATP-dependent release of the product RNAs, one of which is composed of the joined exons. In cis splicing, the other product is the excised sequence, often a single intron, in a lariat structure.

Genes annotated directly (3):
- A0A5F7ZF74: involved in, IBA
- DNAJC17 (DnaJ heat shock protein family (Hsp40) member C17): involved in, IBA
- TFIP11 (tuftelin interacting protein 11): involved in, IBA; IEA; ISS

Identifier: GO:0000390
Synonyms: spliceosome complex disassembly
Parent terms: is a protein-RNA complex disassembly; part of mRNA splicing, via spliceosome
